Organism: Sus scrofa
Source: Gene Ontology annotations
Aspect: biological process
Evidence codes: IEA electronic annotation

Genes annotated directly: involved in, IEA (4):
- PBLD (phenazine biosynthesis like protein domain containing)
- RNF26 (ring finger protein 26)
- TBK1 (TANK binding kinase 1)
- TRIM56 (tripartite motif containing 56)

Further genes annotated to more specific terms (87):
GAPDH, PPHLN1, TICAM2, OAS1, SIGLEC1, DDX56, POLR3D, TRIM65, ATG5, BANF1, IKBKE, TYROBP, DDX3X, UAP1, CACTIN, IRF7, ZCCHC3, PPM1B, IRAK1, MYD88, NMB, POLR3F, DHX35, IRF3, TLR7,
RNF135, TASOR2, IRF1, ISG15, ARRDC4, HMGB2, SYK, DHX9, KPNA2, DHX33, RIOK3, TLR3, USP22, RIGI, TLR9, MORC3, XAF1, TICAM1, XIAP, PTPN22, MPHOSPH8, KLHL22, TOMM70, RNF125, NMBR,
TRAF3IP3, TRIM15, TRAIP, PTPN11, TLR8, RBX1, MAVS, CHUK, CGAS, STAT1, RELB, HAVCR2, IFT54, CUL3, POLR3C, POLR3A, ILRUN, RNF216, IRF5, DHX58, MMP12, OAS2, GPATCH3, HSP90AA1, TRAF6,
NPLOC4, HSPD1, IFIH1, SETD2, TLR4, STING1, PLCG2, TRIM28, TRIM27, REL, CTPS1, POLR3B

GO term: regulation of type I interferon production
Any process that modulates the frequency, rate, or extent of interferon type I production. Type I interferons include the interferon-alpha, beta, delta, episilon, zeta, kappa, tau, and omega gene families.
Identifier: GO:0032479
Synonyms: regulation of type I IFN production
Parent terms: is a regulation of cytokine production
Regulates: regulates type I interferon production
Child terms with annotated genes: negative regulation of type I interferon production (28); positive regulation of type I interferon production (62); regulation of interferon-alpha production (22); regulation of interferon-beta production (40)
